NAD+ binding
Candida parapsilosis CDC317, Gene Ontology annotations

Binding to the oxidized form, NAD, of nicotinamide adenine dinucleotide, a coenzyme involved in many redox and biosynthetic reactions.

Identifier: GO:0070403
Synonyms: NAD (oxidized) binding; oxidized NAD binding; oxidized nicotinamide adenine dinucleotide binding
Parent terms: is a anion binding; is a NAD binding
Aspect: molecular function
Evidence codes: IEA electronic annotation

Genes annotated directly: enables, IEA (4):
- CPAR2_106520 (uncharacterized protein)
- CPAR2_803900 (uncharacterized protein)
- HST2 (histone deacetylase)
- HST3 (NAD-dependent histone deacetylase)
